Organism: Homo sapiens
Source: Gene Ontology annotations
Aspect: molecular function
Evidence codes: EXP inferred from experiment; IBA biological aspect of ancestor; IDA direct assay; IEA electronic annotation; IMP mutant phenotype

Genes annotated directly (5):
- ERCC4 (ERCC excision repair 4, endonuclease catalytic subunit): contributes to, IMP (occurs in chromosome, telomeric region; part of double-strand break repair via nonhomologous end joining) PMID:14690602; IBA
- XRCC1 (X-ray repair cross complementing 1): contributes to, IEA
- SND1 (staphylococcal nuclease and tudor domain containing 1): enables, EXP PMID:18453631; EXP PMID:28546213; IEA
- ERCC1 (ERCC excision repair 1, endonuclease non-catalytic subunit): contributes to, IMP (occurs in chromosome, telomeric region; part of double-strand break repair via nonhomologous end joining) PMID:14690602
- ASTE1 (asteroid structure-specific endonuclease 1): enables, IDA PMID:34354233

Complexes and other annotated entities (1):
- ERCC1-XPF endonuclease complex: enables, IMP (occurs in chromosome, telomeric region; part of double-strand break repair via nonhomologous end joining) PMID:14690602

GO term: 3' overhang single-stranded DNA endonuclease activity
Catalysis of the hydrolysis of ester linkages within 3' overhang single-stranded deoxyribonucleic acid by creating internal breaks.
Identifier: GO:1990599
Synonyms: 3' overhang single-stranded DNA endodeoxyribonuclease activity
Parent terms: is a single-stranded DNA endonuclease activity
